Gene set: PMC3404043 F3
Species: Homo sapiens
Database: Enrichr library PFOCR Pathways 2023
Study: PMC3404043
Set type: genes read from a pathway figure of a published paper
Resource: https://pfocr.wikipathways.org/

Genes (20):
AR, BUB3, CDK2, CDK7, CIT, CPE, DBF4, E2F1, INS, INS2, LAT, MDM2, MON2, PCNA, POR, PPIA, RAD21, SKP2, SMAD4, SMC3
